# nitric oxide biosynthetic process

Organism: Bos taurus
Source: Gene Ontology annotations
Aspect: biological process
Evidence codes: IBA biological aspect of ancestor; IDA direct assay; IEA electronic annotation; IMP mutant phenotype

The chemical reactions and pathways resulting in the formation of nitric oxide, nitrogen monoxide (NO), a colorless gas only slightly soluble in water.

Genes annotated directly (4):
- DDAH1 (dimethylarginine dimethylaminohydrolase 1): acts upstream of or within, IDA PMID:12441345
- NOS2 (nitric oxide synthase 2): involved in, IEA; IBA
- NOS3 (nitric oxide synthase 3): involved in, IDA PMID:11085984; IDA PMID:21106532; IMP (occurs in aortic endothelial cell; part of cellular response to laminar fluid shear stress) PMID:21106532; IEA; 1 more
- POR (cytochrome p450 oxidoreductase): involved in, IBA

Genes annotated directly: involved in, IEA (5):
CYP1B1, MTARC1, MTARC2, NOS1, SPR

Identifier: GO:0006809
Synonyms: nitric oxide anabolism; nitric oxide biosynthesis; nitric oxide formation; nitric oxide synthesis
Parent terms: is a biosynthetic process; is a nitric oxide metabolic process
